Disease: alcoholic pancreatitis
Species: Danio rerio
Database: Alliance of Genome Resources disease annotations
Description: Acute or chronic INFLAMMATION of the PANCREAS due to excessive ALCOHOL DRINKING. Alcoholic pancreatitis usually presents as an acute episode but it is a chronic progressive disease in alcoholics.
Identifier: DOID:4988
Parent terms: is a pancreatitis; is a Alcohol-Related Disorders
Evidence codes: IEA electronic annotation

Associated genes (14):
- ca2 (carbonic anhydrase 2): implicated via orthology, IEA based on CA2 (Hsa)
- cahz (carbonic anhydrase): implicated via orthology, IEA based on CA2 (Hsa)
- ccka (cholecystokinin a): marker via orthology, IEA based on CCK (Hsa)
- cckb (cholecystokinin b): marker via orthology, IEA based on CCK (Hsa)
- cftr (CF transmembrane conductance regulator): implicated via orthology, IEA based on CFTR (Hsa)
- ugt1a4 (UDP glucuronosyltransferase 1 family, polypeptide A4): implicated via orthology, IEA based on UGT1A7 (Hsa)
- ugt1a5 (UDP glucuronosyltransferase 1 family, polypeptide A5): implicated via orthology, IEA based on UGT1A7 (Hsa)
- ugt1b1 (UDP glucuronosyltransferase 1 family, polypeptide B1): implicated via orthology, IEA based on UGT1A7 (Hsa)
- ugt1b2 (UDP glucuronosyltransferase 1 family, polypeptide B2): implicated via orthology, IEA based on UGT1A7 (Hsa)
- ugt1b3 (UDP glucuronosyltransferase 1 family, polypeptide B3): implicated via orthology, IEA based on UGT1A7 (Hsa)
- ugt1b4 (UDP glucuronosyltransferase 1 family, polypeptide B4): implicated via orthology, IEA based on UGT1A7 (Hsa)
- ugt1b5 (UDP glucuronosyltransferase 1 family, polypeptide B5): implicated via orthology, IEA based on UGT1A7 (Hsa)
- ugt1b7 (UDP glucuronosyltransferase 1 family, polypeptide B7): implicated via orthology, IEA based on UGT1A7 (Hsa)
- vwf (von Willebrand factor): marker via orthology, IEA based on VWF (Hsa)
